# nucleotide-binding domain, leucine rich repeat containing receptor signaling pathway

Organism: Homo sapiens
Source: Harmonizome dataset GO Biological Process Annotations 2015
Set type: biological process

A series of molecular signals generated as a consequence of a nucleotide-binding domain, leucine rich repeat containing receptor (NLR) binding to one of its physiological ligands. NLRs are cytoplasmic receptors defined by their tripartite domain architecture that contains: a variable C-terminus, a middle nucleotide-binding domain, and a LRR domain that is variable in the repeats composition and number. The NLR signaling pathway begins with binding of a ligand to a NLR receptor and ends with regulation of a downstream cellular process. (Gene Ontology, GO_0035872)

Genes (45):
- RIPK2 (receptor interacting serine/threonine kinase 2)
- MAP3K7 (mitogen-activated protein kinase kinase kinase 7)
- PYCARD (PYD and CARD domain containing)
- TAB3 (TGF-beta activated kinase 1 (MAP3K7) binding protein 3)
- ITCH (itchy E3 ubiquitin protein ligase)
- UBA52 (ubiquitin A-52 residue ribosomal protein fusion product 1)
- SUGT1 (SGT1 assembly cochaperone of MIS12 kinetochore complex)
- RELA (RELA proto-oncogene, NF-kB subunit)
- P2RX7 (purinergic receptor P2X 7)
- RPS27A (ribosomal protein S27a)
- NOD2 (nucleotide binding oligomerization domain containing 2)
- APP (amyloid beta precursor protein)
- NLRP1 (NLR family pyrin domain containing 1)
- RNF34 (ring finger protein 34)
- NLRP3 (NLR family pyrin domain containing 3)
- CARD9 (caspase recruitment domain family member 9)
- TXNIP (thioredoxin interacting protein)
- NFKBIA (NFKB inhibitor alpha)
- NOD1 (nucleotide binding oligomerization domain containing 1)
- IKBKG (inhibitor of nuclear factor kappa B kinase regulatory subunit gamma)
- TAB2 (TGF-beta activated kinase 1 (MAP3K7) binding protein 2)
- IKBKB (inhibitor of nuclear factor kappa B kinase subunit beta)
- TXN (thioredoxin)
- MEFV (MEFV innate immunity regulator, pyrin)
- UBC (ubiquitin C)
- TAB1 (TGF-beta activated kinase 1 (MAP3K7) binding protein 1)
- UBE2N (ubiquitin conjugating enzyme E2 N)
- CASP8 (caspase 8)
- PANX1 (pannexin 1)
- NLRC4 (NLR family CARD domain containing 4)
- AIM2 (absent in melanoma 2)
- UBB (ubiquitin B)
- OTULIN (OTU deubiquitinase with linear linkage specificity)
- BCL2L1 (BCL2 like 1)
- IRAK2 (interleukin 1 receptor associated kinase 2)
- PSTPIP1 (proline-serine-threonine phosphatase interacting protein 1)
- CHUK (component of inhibitor of nuclear factor kappa B kinase complex)
- IRAK1 (interleukin 1 receptor associated kinase 1)
- CYLD (CYLD lysine 63 deubiquitinase)
- MAP2K6 (mitogen-activated protein kinase kinase 6)
- HSP90AB1 (heat shock protein 90 alpha family class B member 1)
- BCL2 (BCL2 apoptosis regulator)
- TRAF6 (TNF receptor associated factor 6)
- CASP1 (caspase 1)
- TNFAIP3 (TNF alpha induced protein 3)

Link: http://amigo.geneontology.org/amigo/term/GO:0035872
